KYSE220
Homo sapiens, Harmonizome dataset DepMap CRISPR Gene Dependency

Esophageal Squamous Cell Carcinoma cell line (Cancer Dependency Map)

Link: https://depmap.org/portal/cell_line/ACH-002263
Set type: cell line
Association: gene-cell line associations by sensitivity of cell line to gene knockdown
Measurement: relative cell proliferation

Genes (1045):
TPD52, STMN2, NANP, GARIN6, FSHR, CYP4Z1, LRRIQ3, CNGA1, IL21, FAM217B, ATG4A, ZNF669, ZNF136, C7orf57, SEC22C, ANKRD18A, RAB3GAP1, KERA, YIPF4, CHD1L, ARFGAP1, CYTIP, EYA1, ZNF681, TNFSF18,
SETMAR, SNX16, PAPOLG, GINM1, MTMR10, ANKRD50, FUNDC1, UGT1A9, CCDC127, NECAB2, ZSCAN4, MANEA, ZNF823, RASSF3, NEDD4, ZNF432, PRR14L, SGCB, CEP57L1, DCLK3, COL4A3, TPMT, ZNF93, FSCB, CCDC178,
PPFIA1, KIF9, GXYLT1, CBLN2, ZMYM1, MAN1C1, TMCO2, HLA-DRB1, RAB3GAP2, VPS50, PLD5, PRR9, ACY3, IFT56, SYCP1, SLC12A6, ZNF585B, FAM9A, DNAJB7, CCDC69, ERO1A, TIGD4, RGS22, PON3, BRCC3,
CEP57, LONP2, KATNBL1, MAP1LC3B2, GDAP1, PCDHB14, PCMTD1, LEPROT, FHL3, TLCD4, ZNF605, DRC9, TMEM134, ZNF682, KLHL28, SPEM2, DEPTOR, ARL14, MARK1, SMCO3, PDHA1, LYPLAL1, KCNA4, ZNF569, MCUB,
FAM171B, CCL17, RBP4, RAD9B, RHCE, KLHL2, ZNF540, BZW2, FBXO15, EVI5, RDX, HMGN5, PARPBP, ZNF69, CNIH2, MLF1, CATSPER1, KIAA0753, XKR3, PEG3, SPATA20, BDH1, GPR176, RNLS, TMEM176B,
SLC25A21, PHOSPHO2, IFT38, UGT2B15, SLC25A52, ABCA8, ZNF708, UBE2U, SLC39A8, LGALS2, ZNF100, HDAC8, LMX1A, METTL18, ZNF879, NCOA2, C8orf76, MME, PACS1, KRTAP9-1, OCIAD1, RBM45, NEMP2, GPR18, PREX2,
ZNF175, FAM161A, KPTN, MCHR2, SEC14L2, POLDIP3, EDDM3B, BLOC1S6, PDHB, PELI3, SP100, TVP23A, MMAB, PRDM7, TBC1D20, PSME3IP1, ESYT2, GRAMD2B, CTXN2, MORN2, CXCL9, AHSA1, NEXN, CEP44, CRYGS,
CASP3, GCNA, GTF2A1L, CABP2, SLC35A1, ELAPOR2, GLYATL1, EFNA4, USP15, LARP7, EFCAB6, KRTAP19-7, ATG14, ZNF248, LRRC4C, SLC10A5, AKAP5, SLAMF8, KRTAP13-4, ZNF480, PCK1, BRDT, IFT57, CFAP58, ZNF280D,
ICOS, RALBP1, GLRA2, PGLYRP2, MCM9, USP30, CALCRL, TLE5, KRTAP29-1, GALNT18, ANTXR1, ATM, ZNF780B, C1orf21, ZCCHC7, CD248, YIF1A, TRAPPC6B, TAS2R30, YLPM1, SMCHD1, ZNF383, APBB1IP, AIMP1, LPCAT2,
CYP2B6, DNAJA2, CCNJ, CNDP1, RALB, DDX50, ZNF711, ARL14EPL, GADL1, FAM228A, BBOX1, APOBEC3D, DCUN1D4, GHRHR, UBXN10, MPPED2, FAM220A, ZNF782, PPP2R1B, HTR1F, NPAS4, RAB4B, SUSD5, ART4, ARFIP1,
CCDC66, NLGN1, CEP72, CYTH1, TBX5, CIB3, MRPL30, FLG2, KIAA0586, ME1, MRGPRF, PCDHGA7, ATP6V0D2, FAM111A, ZNF235, SRGAP1, TRABD2A, ARL6IP1, KCNE3, GPRIN2, SPINT4, FBXL13, KRTAP9-9, KRT83, ERP44,
ACAP2, PLP2, GFUS, LRFN5, ZNF564, ZNF484, ZNF485, CD48, PPIL3, TP53BP1, DNAJC24, ZNF75A, ANKRD1, WIF1, TPCN2, NAP1L4, ZNF570, PIWIL1, DAP, COX7B2, PGC, EFCAB11, ZNF441, MEPE, BZW1,
ZNF560, DCAF6, PGM2L1, SHLD1, ADAM2, ZNF565, CHODL, METRNL, ZNF679, ANO1, SLAMF1, BABAM2, UBR2, RAB41, UVRAG, ERLN, ELMO1, ELMOD1, DNAH14, L3MBTL4, HEXB, CCL2, C5orf52, GEN1, COA1,
ZNF28, ELOVL6, DNAJC7, TMX1, MRGPRD, GFAP, RBFOX2, TENT4B, LRTM1, ZNF793, MPHOSPH6, ZNF195, ZNF714, SGCD, SLC5A5, SEC22A, SERTAD3, TMEM45A, PTPRCAP, HCAR3, NPY1R, CES1, PLPP1, PNPLA7, TATDN1,
KRT26, RPS6KB2, FAM133A, ZNF382, SFTPA1, RNASE7, GAREM1, PPP1R1C, TPH1, IQUB, ZNF529, ZNF730, GYG1, EFS, PTPRB, ASCC1, TYW5, BST1, ZCCHC3, PLEKHA8, EIF1B, TESMIN, KLB, UNC119B, AGO4,
SOX2, BEND6, CCL14, RAB18, CARNS1, TCEANC2, DLAT, HVCN1, LIPM, RRH, C14orf39, NUDT8, TMEM138, GANC, STEAP2, EFCAB3, AMZ2, BRMS1L, MCPH1, ANAPC16, SRGN, AP4S1, GPCPD1, CYP2F1, CHL1,
CHRM2, CPA6, ASPDH, SCGB2A1, AMPD1, EVI2B, M1AP, CEP295, USP6, ZNF486, SNX32, ELAVL3, DDX17, SAMD13, SLC35D2, SCYL3, PIGF, API5, HCCS, GCA, PAFAH2, KRT23, MUC21, STK17B, CNKSR2,
MAN2B1, CCL1, FAM241B, ENPP5, ZNF354A, LCE3C, NTRK2, TDRKH, ZNF572, TM4SF4, TMEM87A, MIA, ADAMTS6, IMPA1, CTSW, MAJIN, IL26, FAR2, POLR1D, RBM24, GMEB2, KDELR2, EDF1, RPS6KA6, BDKRB1,
B3GNT1, AP3B1, TERB2, CACNG1, ZNF684, HEYL, KRT1, STKLD1, PTPRJ, HSPA13, SPIC, RECQL, ZPLD1, SEMA6D, SLC24A5, CLEC4C, RWDD2B, GPATCH2, CHRNA6, ANGPTL3, KRTAP3-1, KCNA2, KRT13, ITK, CRIPT,
SORD, DENND2C, CHMP1A, RALYL, RFESD, COCH, MPL, IDI1, HIGD1C, DNAJC12, ADGRB1, C6orf47, DBX2, SKAP2, ZNF165, C1orf105, RCAN2, COLGALT2, UTS2, STX2, NIPSNAP1, TSGA10, SLC25A24, AKR1D1, PRR3,
CLEC6A, SCN5A, POLN, FBXO28, PSMD5, BAG4, PITPNM1, MAMDC4, FMO3, NMU, NXPH3, ANKRD22, SLC25A51, NOVA1, C4orf17, MKLN1, CSN3, TUBB2B, RGS11, HLA-DMB, CAPZA2, SLFN11, DCAF15, CYFIP1, BPIFA3,
NR1H4, SYNC, CTTN, RBM20, TNFSF13, GLT1D1, PPME1, TMEM209, GPR183, FNDC7, XIRP2, NAP1L1, SCN3A, CCDC158, C16orf90, PAPOLA, CNN1, UBE2V2, DNAAF6, NR1H3, ECM2, MTF2, GARIN3, EEF1A2, SELENOK,
COX19, FUBP1, TAL1, SLC9C2, HROB, MOGAT3, ATAD1, PIK3R3, SNRK, JMJD7, NRDC, BMP2, SUGP2, MUC20, RNF10, GPRC6A, B4GALT3, GAS2L1, ALDH1A2, KRTAP19-6, TAF1L, OMD, CTNNA3, DENND5A, THAP12,
ABCC2, ZBED8L, LGALS14, ALDH1L2, SPTBN2, MYO1H, SPINT1, PTGFR, RNF139, CTSO, LIPJ, STARD6, MMP10, TRIP12, ZC2HC1B, TESPA1, XKR9, TEF, MTSS1, ADCY9, SH2D1B, RUNDC1, DDIAS, GOLT1B, MRPL42,
FAM169A, TIGD6, PIWIL3, MS4A4A, CALB1, PCSK5, SCN7A, TAS2R19, SUPT20H, NECTIN4, ZC2HC1A, TAS2R20, LRRC19, SCN10A, MSH2, PON1, TRIM59, NFIL3, UPP2, DRC5, MKKS, AIMP2, MCHR1, VPS26A, RNF141,
ZHX1, CYBC1, CCDC51, ZMYND12, GLO1, EFNB2, ADH1A, OBSL1, YOD1, FNBP1L, USP46, TRIP13, CNTD1, IREB2, SMIM3, GLIPR1, STK38L, FABP12, ZNF667, GK2, KIF20B, UBAC2, NUBPL, GPR21, RAB11A,
SUB1, MS4A6A, DYNC2H1, GATAD1, FBXO43, LHFPL2, RFTN2, ZNF426, ZBP1, CAMK2G, IRS4, TECR, UEVLD, BRMS1, FGF19, MRGPRX3, PDCD6, CDH26, RAB13, TANC2, ZNF891, SLC60A2, POPDC1, C12orf42, ANGPTL5,
APEH, CCDC85B, PDK4, CAGE1, PCDHA1, CXorf38, PSG8, ZNF727, ARHGAP15, TCN1, RNF11, MTRES1, RRAGB, DNAAF4, ZNF709, GSTP1, LIN28B, AKR1C3, TEX101, TTC5, MATR3, RFC1, ENO3, SOST, KLF1,
CLN5, ZNF726, KLK5, SGTA, SERPINB8, KAT2A, C10orf120, SHLD2, NDUFS4, BMP10, CT83, PRKG1, ATP6V1G3, ZNF658, LIG4, POLR2M, FAM186A, BIN2, CYP2C18, FERRY3, GMNC, ATXN1L, CAB39, APC, PLEKHG4B,
NDUFAF7, XBP1, MRPL11, TNIP3, WWC1, TBX10, CFAP47, MDH2, G6PC1, PRICKLE2, ADCYAP1, SPG11, ARL14EP, CPT2, LPCAT4, SLC25A40, HEMGN, BANK1, ZNF490, ANKRD13C, CEACAM7, MBD4, TASOR, MTERF3, DPYD,
APIP, CCDC198, FAM91A1, JAK1, PNPLA8, RDH8, MAGEH1, FAM47B, RTL3, AZIN2, SVBP, IMMP1L, IL1RAPL2, ZNF624, CUTC, TGFB2, CCDC137, MID2, CCNB2, CD1E, TOP6BL, TPD52L1, PTPN22, CDCA2, TUBG2,
NKX2-3, IHO1, STRN3, RASAL3, CLDN19, PDHA2, KRT6A, ATP5MGL, EPB41L1, HPS5, MLLT6, GPALPP1, SSR3, COXFA4L3, ZNF563, IGFBP5, KTN1, KRTAP17-1, TCIM, ABL1, OTOS, SETD4, SLC38A6, PSME4, ARL4A,
CSNK2A1, CAMKV, NAIF1, PARL, CEP152, TSPAN12, CBLN4, SDS, ZNF26, ABCC12, TAS2R13, RCE1, ACOT9, SLC39A2, TMEM255A, DMBT1, TSPAN5, SAMD9L, LPP, LCN9, LEMD2, MPEG1, NOMO2, LIN7C, GPRIN3,
AADAT, RSRC2, TMEFF2, SIRPD, ERG28, PANK3, GALK2, F2RL1, CS, CES3, ZNF554, CERKL, TTR, VAMP4, DIDO1, HMMR, SPINK9, PIK3C2G, TIMM17A, FOLH1, KRT10, ACP7, DSTN, ZNF607, CD163,
THAP2, ZNF404, PSRC1, DNAJB6, C3orf22, EDDM3A, CIBAR1, CLCC1, SPMAP2L, TMEM184C, HRG, PTPDC1, SLC16A7, ZNF230, PPP6R3, PTDSS1, ZYX, RNASE2, UGGT2, CHFR, NALF2, SMR3A, PLEK, TOM1L1, ALKAL1,
OTUD4, ANKMY2, CERS1, RASGRF1, NDUFA3, FBXO11, S100PBP, OAZ2, DAPL1, DDRGK1, PCMT1, PDCL3, NEK5, ZNF425, PTPN3, CAMK2B, ESCO2, TDRD6, NIPSNAP2, PCDHA12, GUCY2D, AOPEP, ZNF559, TBK1, MARVELD2,
PC, ADAM17, RTKN2, HEY1, C1orf54, COPRS, PLAA, EGFR, CCDC117, CYP4A11, GPATCH2L, FIS1, PHF23, ABCA1, TADA2B, ATAT1, CORO1B, TBC1D10C, ANGPTL8, PLEKHO1, USP1, ZNF623, ZNF562, GSTM2, ZNF273,
FANCI, MAP3K3, NOL4, SPAG9, BET1, SLC30A7, PATE4, GKAP1, CHKA, EBLN1, JKAMP, MTERF1, CACNG2, GRK3, TMEM165, CCDC12, MBIP, TXNDC9, TCHH, UFC1, ADGRL2, MUC7, RLIM, ZNF19, H4C4,
PIK3R4, KCNK10, MED25, REXO1, PTP4A1, STX8, FABP3, ZDHHC24, FAM177A1, TEK, NAB1, TCF25, H1-3, OPRM1, SOCS6, UGT1A5, MYSM1, ZNF214, ATP8A1, GTSE1, EPS15, SARAF, ALG5, DOCK6, TADA3,
CARS2, SSX2IP, BRCA1, HDLBP, AKNAD1, AGBL3, TXNDC16, METTL5, CETN1, PPP1R21, TEKT3, PLPPR1, CELF5, MICB, DPP3, TMT1A, MUCL3, GOT2, ZNF500, C1D, IFTAP, FBXW12, GLB1L, BIRC6, SHOC2,
WNT5A, NOSIP, CAMLG, GPR180, ARR3, TMEM167A, CYP2U1, CRYGB, KICS2, IRX4, HR, DHODH, ABCB11, FKBP5, TBATA, AP5B1, SNRPA, PARP3, RAG1, PLA2G7, UBA6, SOCS5, PTPN4, MGAT4A, CMTM6,
TEX13B, ZNF429, MOB1A, CANX, ZC3H14, XRCC4, ERVFRD-1, STAG2, ZNF160, FANCL, ABCA13, UTP14A, EPB41L4B, VNN2, MTTP, RNASE3, RNFT1, RHOT1, HSD17B12, BAIAP2
